# fusion of virus membrane with host plasma membrane

Organism: Canis lupus familiaris
Source: Gene Ontology annotations
Aspect: biological process
Evidence codes: IEA electronic annotation

Fusion of a viral membrane with the host cell membrane during viral entry. Results in release of the virion contents into the cytoplasm.

Genes annotated directly (2):
- NECTIN2 (nectin cell adhesion molecule 2): involved in, IEA
- GAS6 (growth arrest specific 6): involved in, IEA

Identifier: GO:0019064
Synonyms: viral envelope fusion with host cell membrane; viral envelope fusion with host membrane; viral envelope fusion with host plasma membrane
Parent terms: is a membrane fusion involved in viral entry into host cell; is a membrane fusion
